Organism: Homo sapiens
Source: Harmonizome dataset WikiPathways Pathways 2024
Set type: pathway
Association: protein-pathway associations from curated pathways
Measurement: association by literature curation

Genes (87):
EFCAB6, RAN, DAXX, CTNNB1, SP1, KDM1A, ROCK2, PIAS4, RNF6, AR, PATZ1, UBE2I, NCOR2, BAG1, KAT2B, RELA, RNF14, NCOA2, RLN1, PAK6, PTEN, ZMIZ1, GSK3B, TLE5, NR2C2,
CAV1, JUN, NCOA4, HDAC1, AKT1, PRDX1, CCND1, FHL2, RB1, SMAD3, SMARCE1, STUB1, RAD9A, BRCA1, EP300, FOXO1, PIAS3, FLNA, CCNE1, RUNX2, PIAS1, UBE3A, ETV5, DSTN, PIK3R2,
SMIM40, NCOA3, TGFB1I1, CARM1, NCOR1, KAT7, NCOA1, ROCK1, TGIF1, RNF4, ZNF318, RAC1, CALR, EGFR, STAT3, PARK7, LIMK2, SMAD4, PIAS2, MDM2, CDC42, SIN3A, PIK3R1, SUMO1, PTK2,
NR0B2, RHOB, RHOA, RACK1, SRC, BUB1B-PAK6, CREBBP, KAT5, PSMC3IP, FKBP4, CREB1, SIRT1

Gene list: Androgen receptor signaling
Link: https://www.wikipathways.org/pathways/WP138.html
